# negative regulation of mast cell proliferation

Organism: Homo sapiens
Source: Gene Ontology annotations
Aspect: biological process
Evidence codes: IEA electronic annotation; ISS sequence or structural similarity

Any process that stops, prevents or reduces the rate or extent of mast cell proliferation.

Genes annotated directly (2):
- ENPP3 (ectonucleotide pyrophosphatase/phosphodiesterase 3): involved in, ISS; IEA
- LYN (LYN proto-oncogene, Src family tyrosine kinase): involved in, ISS

Identifier: GO:0070667
Synonyms: down regulation of mast cell proliferation; down-regulation of mast cell proliferation; downregulation of mast cell proliferation
Parent terms: is a negative regulation of leukocyte proliferation; is a regulation of mast cell proliferation
Regulates: negatively regulates mast cell proliferation
